Organism: Homo sapiens
Source: miEAA, NPInter precursor

microRNAs (5):
- hsa-mir-30c-1
- hsa-mir-32
- hsa-mir-320a
- hsa-mir-421
- hsa-mir-6766

microRNA set: NONHSAG050002
